# Leigh disease pathway

Organism: Homo sapiens
Source: Rat Genome Database Pathway Ontology annotations
Evidence codes: EXP inferred from experiment

A neurometabolic disorder affecting the central nervous system, caused by defects in mitochondrial and/or nuclear genes involved in energy metabolic pathways.

Genes annotated directly: EXP from SMPDB (22):
- ACACA (acetyl-CoA carboxylase alpha)
- ACAT1 (acetyl-CoA acetyltransferase 1)
- ACOT12 (acyl-CoA thioesterase 12)
- ACSS2 (acyl-CoA synthetase short chain family member 2)
- ACYP1 (acylphosphatase 1)
- AKR1B1 (aldo-keto reductase family 1 member B)
- ALDH2 (aldehyde dehydrogenase 2 family member)
- DLAT (dihydrolipoamide S-acetyltransferase)
- DLD (dihydrolipoamide dehydrogenase)
- GLO1 (glyoxalase I)
- GRHPR (glyoxylate and hydroxypyruvate reductase)
- HAGH (hydroxyacylglutathione hydrolase)
- LDHAL6A (lactate dehydrogenase A like 6A)
- LDHD (lactate dehydrogenase D)
- MDH1 (malate dehydrogenase 1)
- ME1 (malic enzyme 1)
- ME2 (malic enzyme 2)
- PC (pyruvate carboxylase)
- PCK1 (phosphoenolpyruvate carboxykinase 1)
- PDHA1 (pyruvate dehydrogenase E1 subunit alpha 1)
- PDHB (pyruvate dehydrogenase E1 subunit beta)
- PKLR (pyruvate kinase L/R)

Identifier: PW:0001416
Synonyms: Infantile necrotizing encephalomyelopathy pathway; juvenile subacute necrotizing encephalomyelopathy pathway; Leigh syndrome pathway; subacute necrotizing encephalomyelopathy pathway
Parent terms: is a inborn error of brain metabolic pathway; is a inborn error of pyruvate metabolism pathway
